Structure: ABaraaapap
Species: Caenorhabditis elegans
Database: Alliance of Genome Resources curated wild-type expression
Description: embryonic cell
Identifier: WBbt:0005971
Parent terms: is a embryonic cell

Genes expressed here (2):
- egl-18 (Putative transcription factor egl-18): (Nematoda Life Stage, in situ reporter) PMID:11532911
- elt-6 (Transcription factor elt-6): (Nematoda Life Stage, in situ reporter) PMID:11532911
